organizer inducing center
Danio rerio, Alliance of Genome Resources curated wild-type expression

The dorsal marginal region of the YSL where maternal dorsal determinants localize.  Participates in positioning the shield.

Identifier: ZFA:0001125
Synonyms: Nieuwkoop center
Parent terms: is a anatomical entity; is a portion of tissue; part of yolk syncytial layer
Aspect: zebrafish anatomy

Genes expressed here (5):
- chrd (chordin): (Blastula:30%-epiboly, RNA in situ) PMID:16890162
- dharma (dharma): (Blastula:30%-epiboly, RNA in situ) PMID:16890162; (Blastula:Dome, RNA in situ) PMID:15623803
- dusp6 (dual specificity phosphatase 6): (Blastula:Sphere, RNA in situ) PMID:17689523; (Blastula:Oblong, RNA in situ) PMID:21490931
- nkd1 (NKD inhibitor of WNT signaling pathway 1): (Blastula:Dome, RNA in situ) PMID:17689523
- wnt11f2 (wnt 11, family member 2): (Gastrula:Shield, RNA in situ) PMID:20564202
